# lipid homeostasis (GO:0055088)

Organism: Caenorhabditis elegans
Source: WormEnrichr library GO Biological Process GeneRIF Predicted zscore
Set type: genes predicted for the term from their co-expression with genes already linked to it

Genes (200):
aak-1 acl-4 acs-13 acs-19 alg-5 ani-2 ape-1 app-1 B0035.3 B0303.4 B0491.6 bath-40 bre-3 bris-1 btbd-10 C01F1.6 C01G8.1 C09D4.4 C27D9.1 C34B4.2 C37C3.9 C47E12.2 C48B4.11 C50E3.5 C56A3.4
C56C10.11 ced-7 cgh-1 cgt-3 clh-3 clk-2 clr-1 cogc-2 crml-1 cyld-1 D1044.6 D2030.7 dab-1 dagl-2 daz-1 dnj-5 drp-1 edc-3 efr-3 egl-4 ehbp-1 eif-2A F02E8.4 F10G7.9 F18A1.7
F23D12.2 F23H11.2 F25G6.9 F28C1.3 F33G12.3 F33H2.2 F35G2.1 F45F2.10 F53C11.5 F54D5.9 F55A12.5 F56C9.10 farl-11 fbxc-50 frm-10 gei-17 gen-1 gla-3 gld-3 gldi-2 gldi-3 glp-1 gly-20 gna-2 H14A12.3
hda-6 hipr-1 hrdl-1 hum-1 ikke-1 ilcr-2 ima-1 ima-2 imp-3 ints-2 inx-14 K04F10.3 K07H8.2 K12D12.5 kin-18 kin-4 larp-5 lin-41 lin-45 lip-1 lmd-3 M01B12.4 M106.3 marc-6 mboa-2
meg-1 meg-2 mex-5 mex-6 mfsd-13.1 miga-1 mre-11 mstr-1 mtm-6 natc-1 nfx-1 nhl-2 nhr-66 nhr-71 npp-9 nprt-1 nte-1 ntl-2.2 oma-2 osta-3 paqr-1 pde-2 pdtf-1 pdzd-8 perm-5
pgap-1 pitr-1 ppm-1.A ptc-1 ptr-2 puf-3 puf-5 puf-7 pup-2 R05D3.12 R06C7.2 R148.4 rabx-5 rbg-3 rde-1 ret-1 rev-3 rilp-1 rml-1 rskn-1 sahd-1 scav-2 sel-5 skn-1 skpt-1
slfl-5 sms-1 spn-4 spsb-2 sqv-5 suco-1 sygl-1 szy-4 T04C9.1 T09F3.2 T10E9.2 T11G6.5 T12C9.7 T23B12.6 T28B11.1 tag-340 tag-77 tbc-2 tbc-3 tbx-36 trcs-1 tre-1 trpp-8 ttc-17 uba-1
ufd-3 usip-1 usp28 uvs-1 vacl-14 vps-35 vsra-1 wago-1 wdr-23 wht-7 xrep-4 Y4C6A.3 Y55F3AM.9 Y57E12AL.1 ZC308.4 ZC477.3 zif-1 ZK1236.1 ZK524.4 ZK632.4 ZK688.5 ZK973.1 ztf-17 ztf-7 zyg-11
